# C20orf196

Organism: Homo sapiens
Source: miEAA, miRTarBase mature

microRNAs (8):
hsa-miR-320a-3p, hsa-miR-320b, hsa-miR-320c, hsa-miR-320d, hsa-miR-4429, hsa-miR-6758-3p, hsa-miR-9-3p, hsa-miR-95-5p
